adult olfactory receptor neuron Ir41a
Drosophila melanogaster, Alliance of Genome Resources curated wild-type expression

Adult olfactory receptor neuron that expresses the Ionotropic receptor (Ir) 41a (FBgn0040849) and the co-receptors 25a (FBgn0031634) and 76b (FBgn0036937). Its dendrite transduces signals from the antennal coeloconic sensillum ac2 (Benton et al., 2009). It responds to polyamines (Benton et al., 2025). It innervates antennal lobe glomerulus VC5 (Schlegel et al., 2021) bilaterally (Kaur et al., 2019). It develops from an Nba precursor (Benton et al., 2025). There are approximately 12-13 of these cells on each side (Grabe et al., 2016; Benton et al., 2025).

Identifier: FBbt:00110015
Synonyms: ionotropic receptor neuron Ir41a; Ir41a ac2; ORN (VC5); ORN ac2Y; ORN Ir41a; ORN_VC5
Parent terms: is a antennal olfactory receptor neuron of coeloconic sensillum; is a bilateral antennal lobe receptor neuron

Genes expressed here (2):
- Ir76b (Ionotropic receptor 76b): (adult stage, in situ reporter) PMID:25412082
- Ir41a (Ionotropic receptor 41a): (adult stage, in situ reporter) PMID:21940430
